PMC4515549-NIHMS63168-supplement-3.xlsx-1B HNF4A-reg Genes post-treat-GeneSymbol HNF4A
Homo sapiens, Enrichr library Rummagene transcription factors

Study: PMC4515549
Set type: gene sets mined from supplementary tables of open-access papers
Resource: https://rummagene.com/

Genes (180):
ERO1A, METAP2, JKAMP, PRPF38B, CRYZ, PTPN4, TMEM59, TYW2, SOX10, TSN, NRAS, XTBD1, TEAD3, SCD, ZNHIT6, ZNF318, FASTKD2, ARL1, CBLL1, RAB2A, RAB18, NUF2, RAB11A, GDF15, UTP11,
UCHL5, TNC, HBP1, MIS12, CYP51A1, DUSP11, UFM1, AIMP1, DCTN4, GTF2E1, MTRF1, EMG1, INTS7, TRAPPC8, RAD50, CDK12, RNGTT, GOLGA4, HNF1A, TRAF6, WTAP, ZNF644, SLC44A1, PLA2G4A, WBP4,
AK2, PGM3, NCK1, SPATA6, DTWD1, STAM2, NR2F2, WARS2, ACOT13, HPF1, NPAT, ORM2, LIN7C, KBTBD7, REG1A, SNAPC1, FAIM2, RPL31, DACH1, ATG4C, CRY1, DYNC1LI1, MRPS23, PEX12, SMC2,
NOS2, THAP2, NFYA, COQ10B, RBM18, SHBG, COX11, SLC10A1, MAPK8IP2, CRADD, CYP2B6, AZI2, MIS18BP1, DDX18, DCPH1, HELQ, ATF7, BET1, TCF12, SLC33A1, DCK, SLC35A1, SUCLA2, TXNDC9, ELMO1,
GDAP2, GLCE, RPAP3, SPRING1, TMEM126B, SKP2, INHBC, AKR1C1, AP3M1, NR5A2, UTP14A, TOX, ZDHHC6, ORM1, PEX13, DCAF13, AKR1C2, ABCB10, HNRNPR, RAP2C, PTPN11, APIP, UTP14C, CBLL2, ALS2,
SPAST, GTF2H3, LCMT2, XPO1, FHL1, GNAI3, UBE2N, PCMT1, CCDC90B, CLPX, PGGT1B, RBBP4, G6PD, MRPL15, CDC50A, TFB2M, USH1C, WDCP, SEC23IP, CCDC82, SLC39A6, SLC27A2, ANKRA2, SLC35D1, AKR1C4,
REG1B, CFAP20, PRRC2A, PDSS2, RASL12, MTMR2, FXYD7, GTF2B, BAG4, SAP30L, PSMD10, ATF6B, GOLT1B, UBE2NL, RBM7, TRMT1L, ING3, ATP10A, TMUB2, PHTF1, TP53RK, TIMM10B, TXNL4B, AKR1C3, MRPS11,
LPGAT1, CREBL2, POFUT3, CUX2, NDUFB5
